# ISOTECTORIGENIN, 7-METHYL ETHER

Organism: Homo sapiens
Source: Probes & Drugs

Targets (5):
- ALDH1A1 (aldehyde dehydrogenase 1 family member A1): biochemical pActivity 4.65
- MAPK1 (mitogen-activated protein kinase 1): biochemical pActivity 4.9
- CYP3A4 (cytochrome P450 family 3 subfamily A member 4): biochemical pActivity 4.4
- RORC (RAR related orphan receptor C): biochemical pActivity 4.6
- MAPT (microtubule associated protein tau): biochemical pActivity 5.35
